Relations of Homo sapiens NDC1 in MSigDB transcription factor motif sets, through Pathway Commons

NDC1 has its expression controlled by AR; DDIT3; HNF1A; IRF1; LEF1; SP1; TCF4.